# MESALAMINE

Organism: Homo sapiens
Source: DGIdb

Targets (21):
- IKBKB (inhibitor of nuclear factor kappa B kinase subunit beta): TdgClinicalTrial
- VDR (vitamin D receptor): DTC
- RECQL (RecQ like helicase): DTC
- POLK (DNA polymerase kappa): DTC
- ALOX5 (arachidonate 5-lipoxygenase): inhibitor; ChEMBL, TdgClinicalTrial
- EHMT2 (euchromatic histone lysine methyltransferase 2): DTC
- HPGD (15-hydroxyprostaglandin dehydrogenase): DTC
- CASP1 (caspase 1): DTC
- PPARG (peroxisome proliferator activated receptor gamma): agonist; ChEMBL, GuideToPharmacology, TdgClinicalTrial
- G6PD (glucose-6-phosphate dehydrogenase): PharmGKB
- CYP2C19 (cytochrome P450 family 2 subfamily C member 19): DTC
- HSD17B10 (hydroxysteroid 17-beta dehydrogenase 10): DTC
- USP1 (ubiquitin specific peptidase 1): DTC
- IL10 (interleukin 10): NCI
- CHUK (component of inhibitor of nuclear factor kappa B kinase complex): TdgClinicalTrial
- GLS (glutaminase): DTC
- PTGS1 (prostaglandin-endoperoxide synthase 1): inhibitor; ChEMBL, TEND, TdgClinicalTrial
- NAT1 (N-acetyltransferase 1): PharmGKB
- APEX1 (apurinic/apyrimidinic endodeoxyribonuclease 1): DTC
- CYP3A4 (cytochrome P450 family 3 subfamily A member 4): DTC
- PTGS2 (prostaglandin-endoperoxide synthase 2): inhibitor; ChEMBL, TEND, TdgClinicalTrial
